Organism: Bos taurus
Source: Gene Ontology annotations
Aspect: biological process
Evidence codes: IBA biological aspect of ancestor; IEA electronic annotation; ISS sequence or structural similarity

Genes annotated directly (2):
- ABHD6 (abhydrolase domain containing 6, acylglycerol lipase): involved in, ISS; IEA
- ACP6 (acid phosphatase 6, lysophosphatidic): involved in, ISS; IBA

GO term: lysobisphosphatidic acid metabolic process
The chemical reactions and pathways involving a lysobisphosphatidic acid. A lysobisphosphatidic acid is a lysophosphatidic acid having the unusual property of a phosphodiester moiety linked to positions sn-1 and sn1' of glycerol; and two additional fatty acids esterified to the glycerol head group.
Identifier: GO:2001311
Synonyms: bis(monoacylglycerol) hydrogen phosphate (BMP) metabolic process; bis(monoacylglycerol) hydrogen phosphate (BMP) metabolism; bis(monoacylglycerol) hydrogen phosphate metabolic process; bis(monoacylglycerol) hydrogen phosphate metabolism; LBPA metabolic process; LBPA metabolism
Parent terms: is a glycerophospholipid metabolic process; is a alditol phosphate metabolic process
